Compound: (R)-DPN
Species: Homo sapiens
Database: Probes & Drugs

Targets (10):
- ALDH1A1 (aldehyde dehydrogenase 1 family member A1): biochemical pActivity 4.55
- CYP1A2 (cytochrome P450 family 1 subfamily A member 2): biochemical pActivity 4.9
- CYP2C19 (cytochrome P450 family 2 subfamily C member 19): biochemical pActivity 5.7
- CYP2C9 (cytochrome P450 family 2 subfamily C member 9): biochemical pActivity 4.4
- CYP3A4 (cytochrome P450 family 3 subfamily A member 4): biochemical pActivity 4.9
- ESR1 (estrogen receptor 1): cellular pActivity 6.62
- ESR2 (estrogen receptor 2): biochemical pActivity 9.57; cellular pActivity 8.48
- KMT2A (lysine methyltransferase 2A): biochemical pActivity 4.4
- LEF: biochemical pActivity 4.9
- MEN1 (menin 1): biochemical pActivity 4.4
